Organism: Saccharomyces cerevisiae S288C
Source: Saccharomyces Genome Database phenotype annotations

Genes whose perturbation gives this phenotype (1):
- FAT1 (long-chain fatty acid transporter FAT1): null, classical genetics, oleate, 2-3 fold decrease in oleate uptake PMID:9079682; null, classical genetics PMID:10880966

Further genes annotated to more specific terms (34):
- AGP2 (Agp2p)
- BAP2 (branched-chain amino acid permease BAP2)
- BTN2 (Btn2p)
- CHO1 (CDP-diacylglycerol-serine O-phosphatidyltransferase)
- DUR3 (Dur3p)
- END3 (End3p)
- FAA1 (long-chain fatty acid-CoA ligase FAA1)
- GAL2 (galactose permease GAL2)
- GAP1 (amino acid permease GAP1)
- GTR1 (Rag GTPase GTR1)
- GTR2 (Gtr2p)
- GUP1 (O-acyltransferase)
- GUT1 (glycerol kinase)
- GUT2 (glycerol-3-phosphate dehydrogenase)
- HIP1 (histidine permease)
- HNM1 (Hnm1p)
- KES1 (oxysterol-binding protein KES1)
- LCB3 (sphinganine kinase LCB3)
- LTV1 (ribosome biogenesis protein LTV1)
- MEH1 (Meh1p)
- OPT1 (oligopeptide transporter OPT1)
- SAM3 (bifunctional polyamine/amino acid permease SAM3)
- SEC17 (alpha-soluble NSF attachment protein SEC17)
- SLM4 (Slm4p)
- STP1 (Stp1p)
- SWH1 (oxysterol-binding protein related protein SWH1)
- TAT1 (amino acid transporter TAT1)
- THI7 (thiamine transporter THI7)
- TPO1 (polyamine transporter TPO1)
- TPO2 (spermine transporter)
- TPO3 (spermine transporter)
- TPO4 (Tpo4p)
- VBA1 (Vba1p)
- YCT1 (Yct1p)

Phenotype: nutrient uptake: decreased
Uptake of nutrients into a cell.
Child terms with annotated genes: nutrient uptake: decreased (tryptophan) (3); nutrient uptake: decreased (glucose) (1); nutrient uptake: decreased (isoleucine) (1); nutrient uptake: decreased (leucine) (1); nutrient uptake: decreased (valine) (1); nutrient uptake: decreased (citrulline) (5); nutrient uptake: decreased (putrescine) (3); nutrient uptake: decreased (spermidine) (6); nutrient uptake: decreased (L-isoleucine) (1); nutrient uptake: decreased (L-leucine) (1); nutrient uptake: decreased (L-valine) (1); nutrient uptake: decreased (serine) (1); nutrient uptake: decreased (choline) (1); nutrient uptake: decreased (glycerol) (3); nutrient uptake: decreased (spermine) (4); nutrient uptake: decreased (arginine) (1); nutrient uptake: decreased (L-histidine) (1); nutrient uptake: decreased (sphinganine) (1); nutrient uptake: decreased (glutathione) (1); nutrient uptake: decreased (L-cysteine) (2); nutrient uptake: decreased (galactose) (1); nutrient uptake: decreased (thiamine(1+)) (1); nutrient uptake: decreased (histidine) (1); nutrient uptake: decreased (oleate) (1)
